Organism: Homo sapiens
Source: Harmonizome dataset GO Biological Process Annotations 2023
Set type: biological process
Association: gene-biological process associations from curated gene annotations
Measurement: association by literature curation

Genes (60):
- AGK (acylglycerol kinase)
- AIFM1 (apoptosis inducing factor mitochondria associated 1)
- AIP (AHR interacting HSP90 co-chaperone)
- BCAP31 (B cell receptor associated protein 31)
- CHCHD4 (coiled-coil-helix-coiled-coil-helix domain containing 4)
- DNAJC15 (DnaJ heat shock protein family (Hsp40) member C15)
- DNAJC19 (DnaJ heat shock protein family (Hsp40) member C19)
- DNLZ (DNL-type zinc finger)
- FBXO7 (F-box protein 7)
- FIS1 (fission, mitochondrial 1)
- GDAP1 (ganglioside induced differentiation associated protein 1)
- GRPEL1 (GrpE like 1, mitochondrial)
- GRPEL2 (GrpE like 2, mitochondrial)
- HSP90AA1 (heat shock protein 90 alpha family class A member 1)
- HSPA4 (heat shock protein family A (Hsp70) member 4)
- HSPD1 (heat shock protein family D (Hsp60) member 1)
- IMMP1L (inner mitochondrial membrane peptidase subunit 1)
- IMMP2L (inner mitochondrial membrane peptidase subunit 2)
- MFF (mitochondrial fission factor)
- MFN2 (mitofusin 2)
- MGARP (mitochondria localized glutamic acid rich protein)
- MIPEP (mitochondrial intermediate peptidase)
- MTCH1 (mitochondrial carrier 1)
- MTCH2 (mitochondrial carrier 2)
- MTX1 (metaxin 1)
- MTX2 (metaxin 2)
- NDUFA13 (NADH:ubiquinone oxidoreductase subunit A13)
- PAM16 (presequence translocase associated motor 16)
- PITRM1 (pitrilysin metallopeptidase 1)
- PMPCA (peptidase, mitochondrial processing subunit alpha)
- PMPCB (peptidase, mitochondrial processing subunit beta)
- PRICKLE4 (prickle planar cell polarity protein 4)
- ROMO1 (reactive oxygen species modulator 1)
- SAMM50 (SAMM50 sorting and assembly machinery component)
- TIMM10 (translocase of inner mitochondrial membrane 10)
- TIMM10B (translocase of inner mitochondrial membrane 10B)
- TIMM13 (translocase of inner mitochondrial membrane 13)
- TIMM17A (translocase of inner mitochondrial membrane 17A)
- TIMM17B (translocase of inner mitochondrial membrane 17B)
- TIMM21 (translocase of inner mitochondrial membrane 21)
- TIMM22 (translocase of inner mitochondrial membrane 22)
- TIMM23 (translocase of inner mitochondrial membrane 23)
- TIMM23B (translocase of inner mitochondrial membrane 23 homolog B)
- TIMM29 (translocase of inner mitochondrial membrane 29)
- TIMM44 (translocase of inner mitochondrial membrane 44)
- TIMM50 (translocase of inner mitochondrial membrane 50)
- TIMM8A (translocase of inner mitochondrial membrane 8A)
- TIMM8B (translocase of inner mitochondrial membrane 8 homolog B)
- TIMM9 (translocase of inner mitochondrial membrane 9)
- TOMM20 (translocase of outer mitochondrial membrane 20)
- TOMM20L (translocase of outer mitochondrial membrane 20 like)
- TOMM22 (translocase of outer mitochondrial membrane 22)
- TOMM34 (translocase of outer mitochondrial membrane 34)
- TOMM40 (translocase of outer mitochondrial membrane 40)
- TOMM40L (translocase of outer mitochondrial membrane 40 like)
- TOMM5 (translocase of outer mitochondrial membrane 5)
- TOMM7 (translocase of outer mitochondrial membrane 7)
- TOMM70 (translocase of outer mitochondrial membrane 70)
- TRMT10B (tRNA methyltransferase 10B)
- TSPO (translocator protein)

Gene list: protein targeting to mitochondrion
The process of directing proteins towards and into the mitochondrion, usually mediated by mitochondrial proteins that recognize signals contained within the imported protein. (Gene Ontology, GO_0006626)
Link: http://amigo.geneontology.org/amigo/term/GO_0006626
